Hepatitis C virus Serine protease NS4A (HCV NS4A)
Therapeutic Target Database, clinical trial target

Gene: HCV NS4A
Synonyms: HCV p8
Function: Core protein packages viral RNA to form a viral nucleocapsid, and promotes virion budding. Modulates viral translation initiation by interacting with HCV IRES and 40S ribosomal subunit. Also regulates many host cellular functions such as signaling pathways and apoptosis. Prevents the establishment of cellular antiviral state by blocking the interferon-alpha/beta (IFN-alpha/beta) and IFN-gamma signaling pathways and by inducing human STAT1 degradation. Thought to play a role in virus-mediated cell transformation leading to hepatocellular carcinomas. Interacts with, and activates STAT3 leading to cellular transformation. May repress the promoter of p53, and sequester CREB3 and SP110 isoform 3/Sp110b in the cytoplasm. Also represses cell cycle negative regulating factor CDKN1A, thereby interrupting an important check point of normal cell cycle regulation. Targets transcription factors involved in the regulation of inflammatory responses and in the immune response: suppresses NK-kappaB activation, and activates AP-1. Could mediate apoptotic pathways through association with TNF-type receptors TNFRSF1A and LTBR, although its effect on death receptor-induced apoptosis remains controversial. Enhances TRAIL mediated apoptosis, suggesting that it might play a role in immune-mediated liver cell injury. Seric core protein is able to bind C1QR1 at the T-cell surface, resulting in down-regulation of T-lymphocytes proliferation. May transactivate human MYC, Rous sarcoma virus LTR, and SV40 promoters. May suppress the human FOS and HIV-1 LTR activity. Alters lipid metabolism by interacting with hepatocellular proteins involved in lipid accumulation and storage. Core protein induces up-regulation of FAS promoter activity, and thereby probably contributes to the increased triglyceride accumulation in hepatocytes (steatosis) (By similarity).

Drugs by highest clinical status
Phase 2: TG-2349 (modulator)
Phase 1: MK-6325 (modulator); PHX-1766 (modulator)
Discontinued in Phase 1/2: IDX-320 (modulator); GS-9132 (modulator)
